Restrictive deficit on pulmonary function testing
Homo sapiens, DisGeNET, all sources

UMLS: C1609528
Class: Disease or Syndrome

Score 0.1 to 0.3 (16):
SELENON FKRP COL6A1 FRG1 MT-TL1 MT-TL2 MT-TN MT-TS1 MYH7 PTCH1 TTN SLC12A6 SLC34A2 HES7 STAC3 SLC25A42
